Organism: Mus musculus
Source: miEAA, GO Annotations indirect mature

microRNAs (3):
- mmu-miR-129-5p
- mmu-miR-133a-3p
- mmu-miR-511-5p

microRNA set: beta1-adrenergic receptor activity (GO:0004940)
